Organism: Homo sapiens
Source: Harmonizome dataset CTD Gene-Chemical Interactions
Set type: chemical
Association: gene-chemical associations by manual literature curation
Measurement: association by literature curation

Genes (7):
ALAS1 CYB5A CYP1A1 CYP1A2 CYP2E1 HMOX1 NQO1

Set: 1,2,4-trichlorobenzene
A trichlorobenzene with chloro substituents at positions 1, 2 and 4. (Chemical Entities of Biological Interest Ontology, CHEBI_28222)
Link: http://ctdbase.org/detail.go?type=chem&acc=C009947
